acylglycerol O-acyltransferase activity
Homo sapiens, Harmonizome dataset GO Molecular Function Annotations 2023

Catalysis of the transfer of an acyl group to an oxygen atom on the acylglycerol molecule. (Gene Ontology, GO_0016411)

Link: http://amigo.geneontology.org/amigo/term/GO:0016411
Set type: molecular function
Association: gene-molecular function associations from curated gene annotations
Measurement: association by literature curation

Genes (30):
- MOGAT3 (monoacylglycerol O-acyltransferase 3)
- MBOAT2 (membrane bound glycerophospholipid O-acyltransferase 2)
- MOGAT1 (monoacylglycerol O-acyltransferase 1)
- DGAT2L6 (diacylglycerol O-acyltransferase 2 like 6)
- LCLAT1 (lysocardiolipin acyltransferase 1)
- AGPAT5 (1-acylglycerol-3-phosphate O-acyltransferase 5)
- AGPAT4 (1-acylglycerol-3-phosphate O-acyltransferase 4)
- AGPAT2 (1-acylglycerol-3-phosphate O-acyltransferase 2)
- PNPLA4 (patatin like domain 4, phospholipase and triacylglycerol lipase)
- MBOAT7 (membrane bound acylglycerophosphatidylinositol O-acyltransferase MBOAT7)
- MOGAT2 (monoacylglycerol O-acyltransferase 2)
- PNPLA3 (patatin like domain 3, 1-acylglycerol-3-phosphate O-acyltransferase)
- AGPAT1 (1-acylglycerol-3-phosphate O-acyltransferase 1)
- GPAT2 (glycerol-3-phosphate acyltransferase 2, mitochondrial)
- AWAT2 (acyl-CoA wax alcohol acyltransferase 2)
- PLA2G15 (phospholipase A2 group XV)
- LPCAT3 (lysophosphatidylcholine acyltransferase 3)
- TAFAZZIN (tafazzin, phospholipid-lysophospholipid transacylase)
- LPGAT1 (lysophosphatidylglycerol acyltransferase 1)
- GPAT4 (glycerol-3-phosphate acyltransferase 4)
- AGPAT3 (1-acylglycerol-3-phosphate O-acyltransferase 3)
- GPAT3 (glycerol-3-phosphate acyltransferase 3)
- DGAT2 (diacylglycerol O-acyltransferase 2)
- ABHD5 (abhydrolase domain containing 5, lysophosphatidic acid acyltransferase)
- MBOAT1 (membrane bound glycerophospholipid O-acyltransferase 1)
- CRLS1 (cardiolipin synthase 1)
- LPCAT1 (lysophosphatidylcholine acyltransferase 1)
- PNPLA2 (patatin like domain 2, triacylglycerol lipase)
- LPCAT2 (lysophosphatidylcholine acyltransferase 2)
- DGAT1 (diacylglycerol O-acyltransferase 1)
